Organism: Xenopus tropicalis
Source: Alliance of Genome Resources disease annotations
Evidence codes: IEA electronic annotation

Associated genes (2):
- wnt3 (Wnt family member 3): implicated via orthology, IEA based on WNT3 (Hsa)
- wnt3al (proto-oncogene Wnt-3 like): implicated via orthology, IEA based on WNT3 (Hsa)

Disease: tetraamelia syndrome 1
A tetraamelia syndrome characterized by complete limb agenesis without defects of scapulae or clavicles that has material basis in homozygous or compound heterozygous mutation in WNT3 on chromosome 17q21.31-q21.32.
Identifier: DOID:0112192
Synonyms: TETAMS1; Tetra-Amelia Autosomal Recessive; Tetraamelia, Autosomal Recessive; tetra-amelia syndrome 1; tetraamelia syndrome, autosomal recessive; WNT3-RELATED CONDITION
Parent terms: is a autosomal recessive disease; is a tetraamelia syndrome
